# acid secretion

Organism: Homo sapiens
Source: Harmonizome dataset GO Biological Process Annotations 2025
Set type: biological process
Association: gene-biological process associations from curated gene annotations
Measurement: association by literature curation

The controlled release of acid by a cell or a tissue. (Gene Ontology, GO_0046717)

Genes (9):
- ABCB4 (ATP binding cassette subfamily B member 4)
- DRD3 (dopamine receptor D3)
- GHRL (ghrelin and obestatin prepropeptide)
- NHERF1 (NHERF family PDZ scaffold protein 1)
- SLC22A16 (solute carrier family 22 member 16)
- SLC26A6 (solute carrier family 26 member 6)
- SLC51A (solute carrier family 51 member A)
- SLC51B (SLC51 subunit beta)
- UGT1A3 (UDP glucuronosyltransferase family 1 member A3)

Link: http://amigo.geneontology.org/amigo/term/GO:0046717
